GO term: enterobactin binding
Species: Rattus norvegicus
Database: Gene Ontology annotations
Description: Binding to enterobactin.
Identifier: GO:1903981
Synonyms: enterochelin binding
Parent terms: is a macrolide binding; is a anion binding; is a heterocyclic compound binding
Aspect: molecular function
Evidence codes: IBA biological aspect of ancestor; IEA electronic annotation; IPI physical interaction; ISO sequence orthology; ISS sequence or structural similarity

Genes annotated directly (2):
- Alb (albumin): enables, ISS; IBA; ISO
- Lcn2 (lipocalin 2): enables, IPI with enterobactin PMID:26004810; ISS; IEA; ISO
